Gene list: PMC4410894 F3
Species: Homo sapiens
Database: Enrichr library PFOCR Pathways 2023
Study: PMC4410894
Set type: genes read from a pathway figure of a published paper
Resource: https://pfocr.wikipathways.org/

Genes (11):
LIF, GSK3B, NODAL, IGF1, APC, NANOG, SMAD4, SMAD2, SOX2, LIFR, SMAD3
